GO term: xanthine catabolic process
Species: Gallus gallus
Database: Gene Ontology annotations
Description: The chemical reactions and pathways resulting in the breakdown of xanthine, 2,6-dihydroxypurine, a purine formed in the metabolic breakdown of guanine but not present in nucleic acids.
Identifier: GO:0009115
Synonyms: xanthine breakdown; xanthine catabolism; xanthine degradation
Parent terms: is a purine nucleobase catabolic process; is a xanthine metabolic process
Aspect: biological process
Evidence codes: IBA biological aspect of ancestor; IEA electronic annotation; ISS sequence or structural similarity

Genes annotated directly (1):
- XDH (xanthine dehydrogenase): involved in, IBA; IEA; ISS
